yceO iModulon
Escherichia coli K-12 MG1655, iModulonDB, dataset precise1k

Function: Unknown
Category: Uncharacterized
Method: independent component analysis of an RNA expression compendium
Expression variance explained: 0.06%

Member genes:
- yceO (b1058): DUF2770 domain-containing protein YceO
